microRNA set: GO0034392 negative regulation of smooth muscle cell apoptotic process
Species: Homo sapiens
Database: miEAA, miRWalk GO mature

microRNAs (12):
hsa-miR-940, hsa-miR-221-3p, hsa-miR-27a-3p, hsa-miR-7-5p, hsa-miR-628-3p, hsa-miR-124-3p, hsa-miR-92a-3p, hsa-miR-155-5p, hsa-miR-26a-5p, hsa-miR-1-3p, hsa-miR-199a-5p, hsa-miR-335-5p
